Organism: Homo sapiens
Source: Harmonizome dataset InterPro Predicted Protein Domain Annotations
Set type: protein domain
Association: protein-protein domain associations by sequence similarity to domain signatures
Measurement: association by computational motif search

Genes (53):
- MTCH1 (mitochondrial carrier 1)
- MTCH2 (mitochondrial carrier 2)
- SLC25A1 (solute carrier family 25 member 1)
- SLC25A10 (solute carrier family 25 member 10)
- SLC25A11 (solute carrier family 25 member 11)
- SLC25A12 (solute carrier family 25 member 12)
- SLC25A13 (solute carrier family 25 member 13)
- SLC25A14 (solute carrier family 25 member 14)
- SLC25A15 (solute carrier family 25 member 15)
- SLC25A16 (solute carrier family 25 member 16)
- SLC25A17 (solute carrier family 25 member 17)
- SLC25A18 (solute carrier family 25 member 18)
- SLC25A19 (solute carrier family 25 member 19)
- SLC25A2 (solute carrier family 25 member 2)
- SLC25A20 (solute carrier family 25 member 20)
- SLC25A21 (solute carrier family 25 member 21)
- SLC25A22 (solute carrier family 25 member 22)
- SLC25A23 (solute carrier family 25 member 23)
- SLC25A24 (solute carrier family 25 member 24)
- SLC25A25 (solute carrier family 25 member 25)
- SLC25A26 (solute carrier family 25 member 26)
- SLC25A27 (solute carrier family 25 member 27)
- SLC25A28 (solute carrier family 25 member 28)
- SLC25A29 (solute carrier family 25 member 29)
- SLC25A3 (solute carrier family 25 member 3)
- SLC25A30 (solute carrier family 25 member 30)
- SLC25A31 (solute carrier family 25 member 31)
- SLC25A32 (solute carrier family 25 member 32)
- SLC25A33 (solute carrier family 25 member 33)
- SLC25A34 (solute carrier family 25 member 34)
- SLC25A35 (solute carrier family 25 member 35)
- SLC25A36 (solute carrier family 25 member 36)
- SLC25A37 (solute carrier family 25 member 37)
- SLC25A38 (solute carrier family 25 member 38)
- SLC25A39 (solute carrier family 25 member 39)
- SLC25A4 (solute carrier family 25 member 4)
- SLC25A40 (solute carrier family 25 member 40)
- SLC25A41 (solute carrier family 25 member 41)
- SLC25A42 (solute carrier family 25 member 42)
- SLC25A43 (solute carrier family 25 member 43)
- SLC25A44 (solute carrier family 25 member 44)
- SLC25A45 (solute carrier family 25 member 45)
- SLC25A46 (solute carrier family 25 member 46)
- SLC25A47 (solute carrier family 25 member 47)
- SLC25A48 (solute carrier family 25 member 48)
- SLC25A5 (solute carrier family 25 member 5)
- SLC25A51 (solute carrier family 25 member 51)
- SLC25A52 (solute carrier family 25 member 52)
- SLC25A53 (solute carrier family 25 member 53)
- SLC25A6 (solute carrier family 25 member 6)
- UCP1 (uncoupling protein 1)
- UCP2 (uncoupling protein 2)
- UCP3 (uncoupling protein 3)

Gene list: Mitochondrial carrier domain
Link: https://www.ebi.ac.uk/interpro/entry/IPR023395
